Organism: Saccharomyces cerevisiae
Source: TFLink, small-scale evidence

Targets (8):
- IDH1 (isocitrate dehydrogenase (NAD(+)) IDH1): northern blot [Yeastract]; PMID 18667581, 24170807
- ENA1 (Na(+)/Li(+)-exporting P-type ATPase ENA1): tag visualisation by enzyme assay [Yeastract]; PMID 18667581, 24170807
- ARO9 (aromatic-amino-acid:2-oxoglutarate transaminase): Identification by mass spectrometry [Yeastract]; PMID 23388641, 24170807
- CIT2 (citrate (Si)-synthase CIT2): northern blot [Yeastract]; PMID 18667581, 24170807
- ACS1 (acetate--CoA ligase 1): northern blot [Yeastract]; PMID 18667581, 24170807
- FLO11 (Flo11p): Identification by mass spectrometry [Yeastract]; PMID 23388641, 24170807
- ADY2 (Ady2p): tag visualisation by enzyme assay [Yeastract]; PMID 18667581, 24170807
- FBP1 (fructose 1,6-bisphosphate 1-phosphatase): northern blot [Yeastract]; PMID 18667581, 24170807

Transcription factor: USV1 (Usv1p)
